Gene set: sterol metabolic process (GO:0016125)
Species: Drosophila melanogaster
Database: FlyEnrichr library GO Biological Process GeneRIF Predicted zscore
Set type: genes predicted for the term from their co-expression with genes already linked to it

Genes (53):
ACC AdamTS-A anchor bgm CLIP-190 CrzR Cyp6g2 dally Desat1 Dif dsb Dys eas Egfr foxo Gba1b Gpdh1 GstE14 HDAC6 Idgf4 Idh if Iris Lpin LpR1
ltl mino modSP mxt Ncc69 nec norpA Npc1a ouib per PGRP-LC phtm PKD Pkn Plc21C SPE spok Start1 t Thor Tps1 tsl vvl wdp Wdr62
whd wit wnd
